GO term: orbitofrontal cortex development
Species: Rattus norvegicus
Database: Gene Ontology annotations
Description: The progression of the orbitofrontal cortex over time from its initial formation until its mature state. The orbitofrontal cortex is a cerebral cortex region located in the frontal lobe.
Identifier: GO:0021769
Parent terms: is a animal gross anatomical part developmental process; part of limbic system development
Child terms with annotated genes: fibroblast growth factor receptor signaling pathway involved in orbitofrontal cortex development (2)
Aspect: biological process
Evidence codes: IEP expression pattern; ISO sequence orthology

Genes annotated directly (6):
- Arpc5 (actin related protein 2/3 complex, subunit 5): involved in, IEP PMID:23459330
- Drd1 (dopamine receptor D1): involved in, IEP PMID:22015925
- Drd2 (dopamine receptor D2): involved in, IEP PMID:22015925
- Reln (reelin): involved in, IEP PMID:20035841
- Fgfr1 (Fibroblast growth factor receptor 1): involved in, ISO
- Fgfr2 (fibroblast growth factor receptor 2): involved in, ISO
